abnormal eye anterior chamber morphology
Mus musculus (genes given as human orthologs), Harmonizome dataset MPO Gene-Phenotype Associations

any structural anomaly of the space in the eye, filled with aqueous humor, and bounded anteriorly by the cornea and a small portion of the sclera and posteriorly by a small portion of the ciliary body, the iris, and part of the crystalline lens (Mammalian Phenotype Ontology, MP_0005205)

Link: http://www.informatics.jax.org/searches/Phat.cgi?id=MP:0005205
Set type: phenotype
Association: gene-phenotype associations from phenotyping studies of knockout mice
Measurement: association by various assays depending on phenotype

Genes (26):
- BCAR3 (BCAR3 adaptor protein, NSP family member)
- COL4A2 (collagen type IV alpha 2 chain)
- COL8A1 (collagen type VIII alpha 1 chain)
- COL8A2 (collagen type VIII alpha 2 chain)
- EGR1 (early growth response 1)
- FGF9 (fibroblast growth factor 9)
- FOXC1 (forkhead box C1)
- FOXE3 (forkhead box E3)
- GNPAT (glyceronephosphate O-acyltransferase)
- GUCY1A1 (guanylate cyclase 1 soluble subunit alpha 1)
- LIMK2 (LIM domain kinase 2)
- LMX1B (LIM homeobox transcription factor 1 beta)
- LYST (lysosomal trafficking regulator)
- MCPH1 (microcephalin 1)
- NECTIN3 (nectin cell adhesion molecule 3)
- OTX1 (orthodenticle homeobox 1)
- PAX6 (paired box 6)
- PITX2 (paired like homeodomain 2)
- PRSS56 (serine protease 56)
- PXDN (peroxidasin)
- ROCK2 (Rho associated coiled-coil containing protein kinase 2)
- RUFY2 (RUN and FYVE domain containing 2)
- SH3PXD2B (SH3 and PX domains 2B)
- TDRD7 (tudor domain containing 7)
- TGFA (transforming growth factor alpha)
- TGFB2 (transforming growth factor beta 2)
